L-serine biosynthetic process
Canis lupus familiaris, Gene Ontology annotations

The chemical reactions and pathways resulting in the formation of L-serine.

Identifier: GO:0006564
Synonyms: L-serine anabolism; L-serine biosynthesis; L-serine formation; L-serine synthesis
Parent terms: is a L-serine metabolic process; is a serine family amino acid biosynthetic process; is a proteinogenic amino acid biosynthetic process
Aspect: biological process
Evidence codes: IBA biological aspect of ancestor; IEA electronic annotation

Genes annotated directly (4):
- LOC119863976 (D-3-phosphoglycerate dehydrogenase): involved in, IEA
- PSPH (phosphoserine phosphatase): involved in, IEA
- LOC119863969 (D-3-phosphoglycerate dehydrogenase): involved in, IEA
- PSAT1 (phosphoserine aminotransferase 1): involved in, IEA; IBA
